microRNA set: glucocorticoid mediated signaling pathway
Species: Homo sapiens
Database: miEAA, miRPathDB GO Biological process mature

microRNAs (7):
hsa-miR-1179, hsa-miR-4256, hsa-miR-155-5p, hsa-miR-421, hsa-miR-204-5p, hsa-miR-369-3p, hsa-miR-183-5p
